Disease: immunodeficiency 45
Species: Mus musculus
Database: Alliance of Genome Resources disease annotations
Description: A primary immunodeficiency disease characterized by impaired control the replication of certain viruses and failure to develop an antiviral state in response to alpha-interferon or beta-interferon that has material basis in homozygous or compound heterozygous mutation in the IFNAR2 gene on chromosome 21q22.11.
Identifier: DOID:0111994
Synonyms: IMD45
Parent terms: is a autosomal recessive disease; is a primary immunodeficiency disease
Evidence codes: IEA electronic annotation

Associated genes (1):
- Ifnar2 (interferon (alpha and beta) receptor 2): implicated via orthology, IEA based on IFNAR2 (Hsa)
